PKP2
Homo sapiens, Enrichr library BioPlex 2017

Set type: proteins that physically interact with the named protein or belong to its complex
Resource: http://bioplex.hms.harvard.edu/

Genes (14):
HAVCR2, TMEM52B, PTGER3, SLC14A2, MINDY3, LPAR6, KLHL40, LRRC4C, TACR1, TNFRSF19, EFNB2, GRN, PCDHGB1, NTAQ1
